Cbfa2t2 (CBFA2/RUNX1 translocation partner 2)
Mus musculus, ChIP-Atlas target genes

Method: ChIP-seq peaks within 1 kb of the transcription start site, averaged over public experiments; at most 1,000 genes are listed

Genes ranked by mean peak score (1000):
Ccdc194 Zfp609 Ndufaf3 Cdx1 Zkscan17 Wnt8a Rassf1 Lpp Spint1 Hmgxb4 Tulp2 Bnip1 Amdhd2 Fam110a Fbxo27 Krt8 Mfsd6l Rbbp7 Slc25a53 Zp3 Plin3 Ndst1 Zbtb47 Lemd1 Myo18a
Lama5 Lamp1 Etfrf1 Dnai7 Mpig6b Nsun5 Crmp1 Cldn4 Ido1 Plaur Gata4 Amotl2 Dnajc16 Asmt Ilf3 Atp6v0b Tmem220 Hexa Odc1 Rasgrp2 Pcbp4 Slc30a2 Eif4e1b Slc6a6 Zmym6
Tspan9 Gadd45g Zfp532 C1ql4 Ywhaz Sspn Washc2 Lemd2 Unk Tomt Lamtor1 Cdsn Lefty1 Mllt6 Prex1 Prr15l Tbrg1 Foxh1 Cdk5rap2 Susd6 Tmem177 Mfsd1 Usp31 Mrps33 Pafah1b3
Thbs2 Cdh1 Prkcsh Odad3 Flot1 Tbc1d8 Chd9 E4f1 Gstm1 Slmap Ccdc124 Pstpip1 Abhd11 Dhx32 Rif1 Acacb Cxxc1 Tpgs1 Slx4ip Mkks Stmn1 Spink10 Fbxo38 Kat7 Sema4d
Kdm3a Lrrc8b Rab5a Sfi1 Rlim Xpo1 Neurl2 Ctsa Oasl1 1700024J04Rik Ifitm1 Fhip2b Vcan Ptp4a3 Mrpl12 Rgs6 Hes6 Sox9 Phyhd1 Plcxd1 Tmem184a Txndc15 Fbxl22 Gse1 Klhdc7a
Nap1l5 Trim6 Krtap4-25 Oplah Midn Foxr2 Gpx8 Shroom3 Lmo1 Zfp37 Krtap4-16 Pld2 Psmb5 Prpsap1 Tsga8 Rnf44 Numbl Arhgef3 Nova2 Abcg1 Slc16a6 Arsg Rdx Oga Iars2
Cpsf4l Rcc1l Gpcpd1 Crhr2 Dlgap4 Bcar1 Zbtb7b Laptm5 Marchf8 Lrriq4 Lrrc34 Klhl15 Smarca5 Cdh10 Mymx Rab7 Cep162 Lsm14b Gm10406 Fut1 Fgf21 Zfp710 Lypd3 Ptprr Cln3
Mad2l1 Stk38 Usp28 Neurog1 Spred1 Farsa Cth Abcb8 Map1lc3b Eif2d A430005L14Rik Usp22 Tead2 Mcoln1 Ptp4a1 Ado Macrod1 Brpf1 Slc12a8 Sel1l3 Tgif1 Ube2q1 Upp1 Pcsk2 Eif4a3
Hmgn2 Amer1 Dpp7 Spsb4 Krtap4-27 Scnn1a Uhrf1 Zbtb40 Igfbp2 Adgrg1 Myadml2 Ndrg3 Cpne2 Mthfr Clcn6 Arid3a Slc12a4 Cd24a Knstrn Pigv Tns4 Zfp672 Tbc1d30 Sh3bp5l Morf4l1
Zc3h10 Yy1 Rpl41 Dlg3 Hacd2 Msl3l2 Sipa1l3 Krtap9-5 Clcn7 Tcp11 Zmynd8 Neurod1 Islr2 Ebf2 Commd9 Slc27a3 Hspb1 Frmpd1 Slc6a7 Mcmbp Pofut2 Spp1 Dusp6 Lrpap1 Anxa5
1810062G17Rik Irgc Osgep Mylpf Apex1 Rab15 Trim33 Mab21l1 Tmem131 Nelfa Chrdl2 Krtap4-6 Btbd17 Cltc Krtap4-2 Dad1 Abhd4 Phf10 Opa3 Gm3667 Dux Ptk2b Atp6v1h Ankrd10 Cibar2
Gas1 Daxx Krtap9-21 Parp2 Dlat Nedd9 Fgf18 Dnajb1 Scamp3 Srebf2 Dvl2 Sbk1 4930453N24Rik Enpp3 Adamts16 Zbed3 Wdr83os Wdr83 Cdk4 Krtap4-1 Upk2 2610528J11Rik Dnmbp Rtn1 Grb2
Dll3 Zfp524 Fiz1 Ly6g6e H3c15 H3c14 Erap1 Pin1 Serf2 Camta2 Slc30a7 Extl2 Usp27x Cd38 Bax Tsku H2-DMa Brd2 Hmgn1 Ccdc174 Txlnb Cradd Kbtbd3 Aasdhppt Wdr81
Atl2 Prxl2a Wnt9a Ankrd12 Ccdc167 Socs3 Nyap1 Tbc1d17 Akt1s1 Creld2 Alg12 Uqcrh Lrrc41 Tor1a N4bp1 Aox1 Rusc1 Spns1 Mt2 Mkrn1 Grk3 Uckl1 Bloc1s1 Shb Slc43a2
Dnah1 Slc67a1 Ptov1 Foxp1 Cd2ap Thy1 Dync2i2 Krtap9-22 Sema4b Ehf Klk15 Slc3a2 Pnpla6 Stxbp6 Rrm1 Neu1 Nudt9 Slc35g1 Prrt1b Ncoa5 Mtor Ndufb5 Mrpl47 Map3k12 Abcb6
Prepl Camkmt Sik1 Hdac5 Hps3 Usf1 Phb2 Emg1 Eps8l2 Deaf1 Zfp553 Zfp335 Klk1 Supt5 Dennd6b Ap3d1 Rpl13a Dedd Sulf1 Exosc2 Elk3 Glrx3 Thap4 Cenpv Cadps2
Atg4b Asah1 Trappc2b H4c12 Tlnrd1 Tpi1 Mcf2l Adipor2 Krtap4-8 Efna3 Arrdc2 Herc6 Ech1 Cfap298 B3gnt3 Lnpep Foxj1 Myo5b Szrd1 Ndrg4 Rgs12 Ftl1 Zfp518b Wnt5b Cadps
Slc29a1 Krtap4-20 Akap19 Lrch4 Emilin2 Anapc10 Abce1 Slc16a9 Krtap9-1 Tal2 Nr3c1 Nfe2l2 H3c6 Rplp1 Reep1 Hps5 Gtf2h1 Rragc Zfp268 Krtap4-26 Trim72 Ptma Slc9a9 Urgcp Crb3
Gbp4 Cln8 Chrnb4 Adgrg5 Tent5c Fyco1 Cpz Fau Slc38a7 Krtap5-1 Pou2f1 Bdnf Med12 Adap1 Gtf3c6 Myo10 Zranb2 Ube2z Tubb4a Fes Zc3h6 Morc2a H2bc4 H2ac6 Ints3
H4f16 Krtap5-20 Rnf38 Pus10 Dynlt2a2 Dynlt2a3 Cds2 Sars1 Stil Cst3 Sox8 Kifbp Fam111a Dll4 Khdc4 Mef2a Ybx1 Vdac1 Rusc2 Anxa6 H1f2 Zfp961 Trim27 Dnmt3l Rgl3
Rab25 Atcay Krtap4-21 H3c10 H2bc13 H2ac13 Ddx42 Ccdc47 H2bc12 H2ac12 Sox15 Mapk1ip1l Plxnb2 Galnt17 Sde2 Rps2 Fignl1 Rfx1 Pet117 Kat14 Asxl1 Krtap4-13 Mib2 Krtap9-20 Thap2
Rbm47 4833439L19Rik Sumf1 Pdcl2 Smim13 H2bc22 H2ac22 Lrrc8d Zcrb1 Pphln1 Arhgap29 Zfp882 Gm2237 Kcnh8 Tbl1x Rpl8 Arfgap3 Mapk9 Hspa14 Cdnf Zcchc4 Clec12a Zbtb11 Vps33a Dnajb14
Dip2b Map10 Msi1 Cul9 Eif5a2 Tle6 Thnsl1 H2ac10 Frg2f1 Foxj3 Enkur Socs1 Slc40a1 Clcn4 Mapre3 Krtap10-10 Hmgb2 Rcbtb1 Nr6a1 Ipo8 Hps1 Gm15501 Cd109 Mettl3 Vmn2r4
Zfp608 Triml2 Rnf185 Dpagt1 Rack1 Pde8a Wwc2 Fbp1 2610042L04Rik Ccdc60 H2bc14 Eef2kmt Amt Arhgef16 Btg2 Wfikkn1 Stmn2 Spryd3 Mtif2 Fbxl19 Atoh1 Pabpc1 Atp6v0c Dars2 Crebzf
Washc4 Epc1 Zmym3 Wbp2 Nkain4 Btbd8 Qrich1 Rsph1 Rpl35 Pard3 Krtap4-22 Ubxn1 Hydin Hrob Adss1 Vps35l Rps27rt Rab13 Gsk3b Tomm40l Slc36a1 Prr14 Dlg4 Cep41 Apoa2
Ap3m2 Xpo6 Retn H2bc7 H2ac7 Fmc1 Dennd1a Tcte3 Stap2 Rhpn2 Ermardl1 Cnnm2 Vps11 Nxpe3 Nol4 Ahdc1 Wwc1 H3c2 Dppa5a Btg3 Krtap10-24 Cldn6 Gnas Prss8 Arhgap45
Sik3 Pafah1b2 Slc61a1 H2bc6 Glipr2 Chlsn Pip4p1 Slc31a2 Det1 Ywhae Rpn1 Nutf2 Ptprd Exoc2 Caml Usp37 Ubb Tnnt3 Cnot9 4930447C04Rik Smad7 Serinc4 Rad9a Hypk Cnpy1
Fblim1 Mtss2 Mif Micu2 Uaca Cldn7 Son Krtap4-9 Bbs5 Rell2 Tctn1 Srsf10 Pcbp1 Drosha 6030458C11Rik Slc7a5 Il25 Eya2 Zfyve21 Zcwpw2 Mterf4 Krcc1 Kdm4c Azin1 Azi2
Arl4a Syt3 Atp6ap2 H4c11 Cops7a Top3a Susd2 Smcr8 L3hypdh Jkamp Zbtb26 Spag7 Rabgap1 Gabpb2 Shpk Rab11fip3 H2ax Ctns Ace Siglecl2 Zfp568 Dyrk1a Peds1 Arhgap12 Tcp11l1
Pcolce H3c11 Brd3 Birc5 Actr8 Sh3glb1 Krtap10-4 Dcdc2a B3gnt7 Wiz Ift54 Rpf2 Mks1 Hnrnpd H4c1 Nelfcd Mcf2 Eif4g3 Dipk2a Tctn2 Ptbp1 Lrrc7 H4c17 H2bc24 H2bc23
H2ac24 H2ac23 Tecpr2 Serbp1 H2bc8 H2ac8 Cinp Cfap44 Plxna1 Bicdl2 Znrf1 Nudcd1 Fabp3 Eny2 Abcf2 Trim41 Rtca Hnrnpul1 Cdkl2 Rae1 Eapp Capn3 Slc12a2 Slc68a1 Atp10d
Trmt9b Stag3 Nagpa Mrpl52 H4c6 Gpc2 Elf4 Ankrd37 Ncald Tasor Srek1 Pnisr H2bc11 H2ac19 H2ac18 H2ac11 Snapc5 Rubcn Mkrn3 H2ac4 Fyttd1 Epcam Atp6v0d1 Gria2 Gls
Dtymk Ppwd1 Myf6 Cenpk Ywhag Wnk4 Tmem154 Chd4 Ca14 Bag3 Ggact Slc52a3 Itga9 Hdac1 Xrcc6 Sarm1 Rab4b Prmt8 Pnp Ndufs2 Krtap10-35 Desi1 Hsdl1 Hes3 Enc1
Dnaaf1 Txnl4b Tmem198b Rmnd1 Pkd2 Pcgf2 Kmt2a Dhx38 Cuedc2 Ccdc13 Dcph1 Tubb2b Rhbdf2 Piwil2 Map1a Tmx4 Gatb Pxk Ptpa Neto2 Crat Cluh Cfap20 Snx5 Naca
Mgme1 Cfap20dc Ap1g1 Cox4i2 Ccdc34 Srsf3 Ptp4a2 Mzb1 Ccdc57 Zfp507 Ankrd33b Vps45 Tmem131l Tmed10 Pfkp Nefl Lrrc49 Jup Gnaz Cdk20 Parvb Parp16 Fsip1 AW209491 Pfkl
Pccb Krtap10-34 Ccng1 Ak1 Krt42 Zfp771 Wfdc2 Ifrd1 Dennd1b Cnot10 Nhsl3 Retreg2 Mocs3 Mblac1 Dpm1 Cnppd1 Chchd3 Aif1l Zfx Rrs1 Mtdh Khdrbs3 Adnp Mettl25 Eif2s1
Cdc45 Ccdc59 Atp6v1d Sgo1 Napepld Mat1a Cfap161 Bicra Ttc17 Ttc14 St6galnac2 Soat1 S1pr2 Lztfl1 Cdc20 Slc35a5 Shld1 Ndufs7 Atg3 Slc39a4 Rsu1 Nrdc E2f7 Cep350 Cenpw
Zfp433 H1f3 Gm32687 Fam81a Ermardl2 Wwox Rab14 Fam13c Eaf2 Cpeb4 Chtop Banp Trpc2 Sfxn2 Arl3 Krtap5-5 Zfp1001 Ankfy1 Tubg2 Tmem80 Sec23ip Pdlim5 Mcrs1 Hint3 Cd63
Capn10 Id3 Dab2ip Cdc42ep4 Nfkbiz Mmaa Csta2 Crk Abhd18 Exoc7 Thoc1 Trpm7 Gm13287 Gm13285 Rwdd1 Dnttip1 Arhgap17 Tmem125 Tcte2 Inpp4b Coq8a Cdv3 Afdn Trip4 Slc39a9
Rnf34 Erh Dcp1a AW549877 Tubb3 Dhx30 Ddah2 Dync2i1 Ppia Ap1s1 H4c18 Yjefn3 Mettl21a Dnajc7 Lurap1l Limk2 Zfp943 Zfp942 Tango6 Usp43 Hmox1 Tti1 Rprd1b Nudt15 Klhl18
